GO term: Fc receptor signaling pathway
Species: Sus scrofa
Database: Gene Ontology annotations
Description: The series of molecular signals initiated by the binding of the Fc portion of an immunoglobulin to an Fc receptor on the surface of a target cell, and ending with the regulation of a downstream cellular process, e.g. transcription. The Fc portion of an immunoglobulin is its C-terminal constant region.
Identifier: GO:0038093
Synonyms: Fc receptor signalling pathway
Parent terms: is a immune response-regulating cell surface receptor signaling pathway
Child terms with annotated genes: Fc-gamma receptor signaling pathway (8); Fc-epsilon receptor signaling pathway (3)
Aspect: biological process
Evidence codes: IEA electronic annotation; ISS sequence or structural similarity

Genes annotated directly (1):
- KIT (KIT proto-oncogene, receptor tyrosine kinase): involved in, IEA; ISS

Further genes annotated to more specific terms (11):
- FCER1A (Fc epsilon receptor Ia)
- MYO1G (myosin IG)
- FCER1G (Fc epsilon receptor Ig)
- LCK (LCK proto-oncogene, Src family tyrosine kinase)
- LOC110260307
- FCGR1A (Fc gamma receptor Ia)
- FCGR3A (Fc gamma receptor IIIa)
- IFNG (interferon gamma)
- NOS2 (nitric oxide synthase 2)
- CD247 (CD247 molecule)
- FER (FER tyrosine kinase)
